Gene set: RAD23
Organism: Saccharomyces cerevisiae
Source: YeastEnrichr library PPI Hubs BioGRID 2018
Set type: interaction partners of the named gene

Genes (76):
ARC40, RVS161, PTH2, ECM29, PRE2, SPT16, PDC2, RPN3, FRK1, ARP3, COF1, TOS3, SPT15, RPN1, RPT5, RPT3, RAD4, DDI1, CMR1, SSB2, SSK2, INO80, PRR2, RPT1, TFB1,
PNG1, RAD51, ADRM1, SIC1, MLC1, UBC, HHF1, KTI11, RAD23, RPT6, RAD34, RPN12, PRE1, SNF6, TFB2, KIN28, RAD14, RPN10, KCC4, UBI4, RPC82, SSL2, SEM1, HHF2, WSS1,
RAD7, SUP35, RPN2, RPN6, RPL40A, RVS167, ARP2, RPN9, MED8, RPN8, PUP1, SSA3, CDC31, DSK2, SRO7, RPT4, RPT2, UFD2, CDC48, RAD33, CRN1, RPO21, CMD1, SAC6, UBP12,
RPN11
